# embryonic peripheral glial cell 7

Organism: Drosophila melanogaster
Source: Alliance of Genome Resources curated wild-type expression

Embryonic peripheral glial cell associated with the intersegmental nerve (ISN) and located laterally to ePG6. It develops from neuroblast 1-3 (von Hilchen et al., 2008) and gives rise to a subperineurial glial cell (von Hilchen et al., 2013).

Genes expressed here (7):
- Gli (Gliotactin): (embryonic stage 13, in situ reporter) PMID:18077143; (embryonic stage 16, in situ reporter) PMID:18077143; 3 more
- nej (nejire): (embryonic stage 15, in situ reporter) PMID:21213301
- Fie (Fire exit): (embryonic stage 11, in situ reporter) PMID:18077143; (embryonic stage 15, in situ reporter) PMID:18077143; 6 more
- Ntan1 (N-terminal amidohydrolase 1): (embryonic stage 16, in situ reporter) PMID:30002129; (embryonic stage 16, immunohistochemistry) PMID:30002129
- H15 (H15): (embryonic stage 17, in situ reporter) PMID:18077143; (embryonic stage 13, in situ reporter) PMID:18077143; 5 more
- bero (belly roll): (embryonic stage 13, RNA in situ) PMID:18077143; (embryonic stage 15, RNA in situ) PMID:18077143; 3 more
- svp (seven up): (embryonic stage 15, in situ reporter) PMID:18077143; (embryonic stage 16, in situ reporter) PMID:18077143; 3 more

Identifier: FBbt:00110110
Synonyms: ePG7
Parent terms: is a ectodermal derivative; is a embryonic peripheral glial cell
